# glucosamine-6-phosphate deaminase activity

Organism: Homo sapiens
Source: Gene Ontology annotations
Aspect: molecular function
Evidence codes: IBA biological aspect of ancestor; IDA direct assay; IEA electronic annotation; IMP mutant phenotype; TAS traceable author statement

Catalysis of the reaction: D-glucosamine 6-phosphate + H2O = beta-D-fructose 6-phosphate + NH4.

Genes annotated directly (2):
- GNPDA1 (glucosamine-6-phosphate deaminase 1): enables, IDA PMID:21807125; IMP PMID:9438414; TAS; IEA; 1 more
- GNPDA2 (glucosamine-6-phosphate deaminase 2): enables, IDA PMID:12616532; TAS; IEA; IBA

Identifier: GO:0004342
Parent terms: is a deaminase activity
